Gene set: PMC8323949-pcbi.1009228.s007.xlsx-HNSCC ALL exceptLN-X17 ZNF717
Species: Homo sapiens
Database: Enrichr library Rummagene transcription factors
Study: PMC8323949
Set type: gene sets mined from supplementary tables of open-access papers
Resource: https://rummagene.com/

Genes (358):
ABCA6, ABCA8, ABI3BP, ABLIM1, ABLIM3, ACSM5, ADAMTS10, ADAMTS14, ADAMTS5, ALDH1A1, ALDH1A2, ALDH1A3, ALPK3, ANGPTL2, ANGPTL4, ANK1, ANKRD10, ANTXR1, ANXA5, APOC1, APOE, APP, ARC, ARHGAP6, ASB5,
ATOH8, BCL6, BEST1, BEST3, BMP4, BRD2, BTF3, BTG2, C1R, C1S, C2, C4A, C4B, C4B_2, CA3, CADM2, CADM3, CALCR, CCDC80, CCL2, CCN1, CCN2, CD63, CD82, CDC42EP4,
CDH15, CDKN1A, CDKN1C, CEBPD, CECR2, CELF2, CFH, CFHR1, CFHR2, CHI3L1, CHRD, CHRDL2, CHRNA1, CHRNB1, CHST7, CIRBP, CLCF1, CLIC4, CLIC6, CLU, CNN3, COL1A2, COL3A1, COL6A1, COL6A2,
COLEC12, CORO6, COX7A1, CRISPLD2, CRTAC1, CRYAB, CSF3, CST3, CXCL1, CXCL2, CXCL3, CYBRD1, CYRIA, DAG1, DENND2B, DES, DGKD, DIO2, DLG5, DLK1, DOCK9, DPYSL2, ECM2, EDN3, EDNRB,
EEF2, EGLN3, EGR1, ELL2, ENPP4, ENPP5, EYA4, FAM110B, FAT4, FAXDC2, FBN1, FBXO32, FGFR4, FGL2, FHL1, FITM1, FKBP5, FLNC, FMNL3, FN1, FOS, FOSB, FOXO3, FRMD3, FXYD1,
GADD45B, GAS1, GATM, GFPT2, GFRA1, GGT5, GLIS3, GLUL, GPC3, GPM6B, GPRASP1, GPX3, GREM1, H2AX, HAAO, HEY1, HEYL, HSD17B11, HSPA1B, HSPG2, HTRA3, ID1, ID3, IER2, IER3,
IFITM2, IFITM3, IGDCC4, IGFBP5, IP6K3, IQCN, ITGA7, JPH2, JSRP1, JUN, JUNB, KCNT1, KCTD12, KLHL41, LAMA2, LAMB2, LGI2, LMF1, LPAR1, LRP1, LRRN1, LSP1, MAL, MAP1A, MAT2A,
MEDAG, MEGF10, MEST, MICAL1, MKNK2, MLXIPL, MMP2, MSC, MT1X, MT2A, MTERF4, MUSK, MUSTN1, MXRA8, MYF5, MYF6, MYO18B, NACA, NCAM1, NCKAP5L, NEB, NFIA, NFIC, NFKBIZ, NNMT,
NPPC, NPTX2, NR4A1, NTN4, NUPR1, OLFML2B, OLFML3, OTOF, P2RX6, PAX7, PCSK1, PDE10A, PDK4, PDLIM3, PEG3, PID1, PKD1, PKNOX2, PLEKHA6, PLOD1, PLPP7, PLXDC2, PMP22, PNRC1, PON2,
PPARGC1A, PPP1R15A, PPP1R9A, PROX1, PRUNE2, PTGDS, PTH1R, PTPRG, PTPRU, PXDN, RACK1, RAI2, RAPSN, RARRES2, RASD1, RASSF4, RBMS3, RCAN2, RGL3, RHOB, RNASE4, ROBO3, RPL10A, RPL11, RPL12,
RPL13, RPL13A, RPL14, RPL17, RPL18, RPL22, RPL24, RPL26, RPL26L1, RPL28, RPL29, RPL3, RPL30, RPL32, RPL35A, RPL36A, RPL37A, RPL37AP8, RPL7A, RPL9, RPLP2, RPS10, RPS12, RPS13, RPS15A,
RPS17, RPS23, RPS24, RPS27A, RPS28, RPS3A, RPS4X, RPS5, RPS8, RPS9, RPSA, RPSA2, RRAD, RTN2, RYR3, SARDH, SAT1, SBDS, SCARA5, SCG2, SCN7A, SELENOP, SERPINA3, SERPINF1, SERPING1,
SERTAD1, SGCA, SGCD, SH3BP5, SIX1, SLC10A1, SLC19A2, SLC29A1, SLC47A1, SLC47A2, SMIM3, SNED1, SOCS3, SOD2, SOX11, SPARC, SPARCL1, SPTBN1, SQSTM1, SRPX2, SRRM2, TBX15, TCEA3, TCF4, TCIM,
TFPI, TGFBR3, TIMP1, TIMP3, TLN2, TMEM108, TMEM47, TMX4, TNFAIP2, TNS2, TNS3, TOGARAM2, TPCN1, TPD52L1, TPT1, TPT1P8, TRDN, TRIM55, TSC22D1, TUBA1A, TUBB2B, TUBB4B, UBA52, VIM, VIT,
WTAP, YBX3, ZBTB16, ZBTB20, ZFAND5, ZFHX4, ZFP36, ZFP36L1
